Organism: Homo sapiens
Source: Enrichr library Jensen COMPARTMENTS
Set type: proteins located in a subcellular compartment
Resource: http://compartments.jensenlab.org/

Genes (43):
AAMP AURKB BCL3 C9orf72 CD34 CDC7 CDCA8 CEP131 CEP55 DNAJC8 EAF1 ESRRA FAN1 IQCB1 KICS2 KIF23 KLK6 KMT2E KRR1 LYRM1 PCIF1 PIK3CB PPP1R13L PRKCI QSOX1
RAB11FIP3 RBM44 RFXANK SIN3A SNRNP25 SP4 SRA1 TDP2 TEX14 THAP11 THOC1 TIRAP TRIM45 TUT1 UNC119 USB1 XPA ZBTB18

Gene list: Intercellular bridge
